# Delayed Puberty

Organism: Homo sapiens
Source: Harmonizome dataset DisGeNET Gene-Phenotype Associations
Set type: phenotype
Association: gene-phenotype associations curated from genetic association studies
Measurement: genetic association by data aggregation from genome-wide association and other genetic association studies

Passing the age when puberty normally occurs with no physical or hormonal signs of the onset of puberty. (Human Phenotype Ontology, HP_0000823)

Genes (182):
ADA2, AIP, ALDOA, ALX4, ANOS1, ASXL3, ATAD3A, ATM, BMP15, BRAF, BSCL2, CCDC141, CDH23, CDON, CHD7, CISD2, CLCNKB, COL7A1, CRH, CTNNB1, CTNS, CUL4B, CYB5A, CYP11A1, CYP17A1,
DACT1, DCAF17, DCC, DEAF1, DMRT3, DUSP6, EIF2S3, ENTPD1, EXT2, FEZF1, FGD1, FGF17, FGF8, FGFR1, FLII, FLRT3, FSHR, G6PC1, GATA1, GATA4, GBA1, GHR, GHSR, GLA, GLI2,
GMNN, GNRH1, GNRHR, GPR161, HBB, HDAC8, HERC2, HESX1, HLA-DQA1, HLA-DQB1, HS6ST1, HSD3B2, IGFALS, IL17RD, INSR, IQSEC2, KISS1, KISS1R, KMT2A, LAS1L, LEPR, LHB, LHX4, LMNA, MAGEL2,
MAP3K1, MEN1, MKRN3, MMP1, MRPS22, MSMO1, MT-CO1, MT-CO2, MT-CO3, MT-ND1, MT-ND4, MT-ND5, MT-ND6, NDN, NDP, NIPBL, NLRP3, NONO, NOTCH2, NPAP1, NR0B1, NR5A1, NSMF, NUP107, OCRL,
OTX2, PCSK1, PGM1, PHF21A, PHF6, PHKG2, PNPLA6, POF1B, POLR3A, POLR3B, POMC, POR, POU1F1, PPP1R15B, PROK2, PROKR2, PROP1, PSMC3IP, PTPN11, PUS1, RAB18, RAB3GAP1, RAB3GAP2, RAD21, RAI1,
RBM28, ROBO1, RPL11, RPL15, RPL18, RPL26, RPL27, RPL35, RPL35A, RPL5, RPS10, RPS15A, RPS17, RPS19, RPS24, RPS26, RPS27, RPS28, RPS29, RPS7, SALL1, SCARB2, SEMA3A, SEMA3E, SETD5,
SLC12A3, SLC29A3, SLC37A4, SMC1A, SMC3, SMPD1, SNRPN, SOX10, SOX3, SOX9, SPIDR, SPRY4, SRY, STAT1, TAC3, TACR3, TAF13, TBC1D20, TBX3, TGFB1, TRIP4, TSR2, USP9X, VAMP7, VPS13B,
WDR11, WFS1, WT1, WWOX, YARS2, ZFPM2, ZMPSTE24

Link: https://www.disgenet.org/browser/0/1/0/C0034012
